GO term: adenosine kinase activity
Species: Gallus gallus
Database: Gene Ontology annotations
Description: Catalysis of the reaction: ATP + adenosine = ADP + AMP.
Identifier: GO:0004001
Synonyms: adenosine 5-phosphotransferase activity
Parent terms: is a nucleoside kinase activity
Aspect: molecular function
Evidence codes: IBA biological aspect of ancestor; IEA electronic annotation

Genes annotated directly (1):
- ADK (adenosine kinase): enables, IEA; IBA
